# LRRC8A

Organism: Homo sapiens
Source: Enrichr library BioPlex 2017
Set type: proteins that physically interact with the named protein or belong to its complex
Resource: http://bioplex.hms.harvard.edu/

Genes (15):
- C3AR1 (complement C3a receptor 1)
- C5AR2 (complement C5a receptor 2)
- CDC50B (cell division cycle 50 P4-ATPase accessory subunit B)
- DLK2 (delta like non-canonical Notch ligand 2)
- FADS3 (fatty acid desaturase 3)
- GYPB (glycophorin B (MNS blood group))
- HTR2C (5-hydroxytryptamine receptor 2C)
- HTR3A (5-hydroxytryptamine receptor 3A)
- HTR3C (5-hydroxytryptamine receptor 3C)
- IPPK (inositol-pentakisphosphate 2-kinase)
- LGALS8 (galectin 8)
- LRRC8B (leucine rich repeat containing 8 VRAC subunit B)
- SLC39A4 (solute carrier family 39 member 4)
- STS (steroid sulfatase)
- UPK1A (uroplakin 1A)
